Organism: Mus musculus
Source: miEAA, GO Annotations indirect mature

microRNAs (44):
- mmu-miR-10a-5p
- mmu-miR-149-5p
- mmu-miR-487b-3p
- mmu-miR-199a-5p
- mmu-miR-466i-3p
- mmu-miR-1942
- mmu-miR-3089-5p
- mmu-miR-7a-5p
- mmu-miR-1946a
- mmu-miR-204-5p
- mmu-miR-5135
- mmu-miR-3087-3p
- mmu-miR-329-3p
- mmu-miR-5125
- mmu-miR-1199-5p
- mmu-miR-758-3p
- mmu-miR-466i-5p
- mmu-miR-706
- mmu-miR-3110-5p
- mmu-miR-362-3p
- mmu-miR-290a-5p
- mmu-miR-466f-3p
- mmu-miR-292a-5p
- mmu-miR-804
- mmu-miR-871-5p
- mmu-miR-211-5p
- mmu-miR-23a-3p
- mmu-miR-466d-5p
- mmu-miR-466k
- mmu-miR-669f-3p
- mmu-miR-338-5p
- mmu-miR-7b-5p
- mmu-miR-1894-5p
- mmu-miR-3082-5p
- mmu-miR-1946b
- mmu-miR-653-5p
- mmu-miR-10b-5p
- mmu-miR-466l-5p
- mmu-miR-1195
- mmu-miR-3471
- mmu-miR-9-5p
- mmu-miR-466h-3p
- mmu-miR-339-5p
- mmu-miR-23b-3p

microRNA set: positive regulation of interleukin-5 production (GO:0032754)
